PRAMEF4 (Homo sapiens): relations recorded in curated interaction databases

PRAMEF4 interacts with PRAMEF5 (IntAct/BioGRID) [PMID 26186194, 28514442, 33961781]; PRAMEF9 (BioGRID) [PMID 33961781].